# secondary active transmembrane transporter activity

Organism: Rattus norvegicus
Source: Gene Ontology annotations
Aspect: molecular function
Evidence codes: IBA biological aspect of ancestor; IDA direct assay; IEA electronic annotation; ISO sequence orthology

Enables the transfer of a solute from one side of a membrane to the other, up its concentration gradient. The transporter binds the solute and undergoes a series of conformational changes. Transport works equally well in either direction and is driven by a chemiosmotic source of energy, not direct ATP coupling. Secondary active transporters include symporters and antiporters.

Genes annotated directly (5):
- Slc22a7 (solute carrier family 22 member 7): enables, IDA PMID:11504818; IDA PMID:15900017; IDA PMID:9650585
- Slc25a10 (solute carrier family 25 member 10): enables, ISO
- Slco2b1 (solute carrier organic anion transporter family, member 2b1): enables, IBA; ISO
- Slc22a6 (solute carrier family 22 member 6): enables, IBA; ISO
- Slc22a30 (solute carrier family 22 member 30): enables, ISO

Genes annotated directly: enables, IEA (20):
Slc32a1, Slc36a1, Slc36a2, Slc36a3, Slc36a4, Slc38a1, Slc38a10, Slc38a11, Slc38a2, Slc38a3, Slc38a4, Slc38a5, Slc38a6, Slc38a7, Slc38a8, Slc38a9, Slc4a10, Slc4a5, Slc4a7, Slc4a8

Genes annotated directly: enables, IBA (14):
- Slco6d1 (solute carrier organic anion transporter family, member 6d1)
- Slco2a1 (solute carrier organic anion transporter family, member 2a1)
- Slco6b1 (solute carrier organic anion transporter family member 6B1)
- Slco3a1 (solute carrier organic anion transporter family, member 3a1)
- Slco1a8 (solute carrier organic anion transporter family, member 1a8)
- Slco5a1 (solute carrier organic anion transporter family, member 5A1)
- Slco4c1 (solute carrier organic anion transporter family, member 4C1)
- Slco1a4 (solute carrier organic anion transporter family, member 1a4)
- Slco1a6 (solute carrier organic anion transporter family, member 1a6)
- Slco1b2 (solute carrier organic anion transporter family member 1B2)
- Slco1a5 (solute carrier organic anion transporter family, member 1A5)
- Slco1a1 (solute carrier organic anion transporter family, member 1a1)
- Slco1c1 (solute carrier organic anion transporter family, member 1c1)
- Slco6c1 (solute carrier organic anion transporter family, member 6c1)

Further genes annotated to more specific terms (226):
Slc35e4 Slc9b1 Slc34a3 Slc25a29 Slc15a3 Mcu Slc5a3 Slc5a10 Slc5a9 Slc15a2 Slc9a5 Slc23a2 Slc34a2 Slc28a1 Slc45a2 Slc13a3 Slc1a6 Slc1a3 Slc9a2 Slc45a1 Slc6a5 Slc35d2 Naglt1 Slc6a19 Slc25a5l1
Chp1 Slc25a12 Sfxn3 Slc26a3 Slc2a13 Slc25a26 Slc7a11 Slc45a3 Slc6a3 Slc9a7 Slc5a6 Slc15a4 Slc24a5 Slc35d3 Slc1a1 Slc10a5 Slc5a4 Slc4a2 Slc9a4 Slc12a9 Slc6a4 Slc12a3 Slc6a13 Slc17a9 Slc9a6
Slc29a1 Slc10a4 Slc15a1 Slc17a2 Slc12a1 Slc46a1 Slc20a2 Slc37a2 Slc26a11 Slc7a8 Slc4a9 Slc17a8 Slc1a7 Slc25a31 Slc18a3 Slc12a2 Clcn3 Slc25a2 Slc25a22 Slc11a1 Slc2a4 Slc22a8 Slc9a3 Slc26a1 Slco4a1
Slc8b1 Slc16a10 Xpr1 Clcn7 Slc45a4 Slc24a1 Slc13a2 Serpina7 Slc6a1 Slc39a10 Slc11a2 Mfsd2a Slc5a5 Slc26a4 Letm1 Slc35c2 Slc12a5 Slc18a2 Slc25a23 Slc8a3 Slc9d1 Slc26a5 Slc22a3 Slc4a3 Spns1
Clcn4 Slc19a1 Slc10a2 LOC120101644 Slc6a12 Slc17a3 Slc16a3 Slc7a5 Ucp2 Slc16a7 Slc26a7 Slc1a4 Slc6a9 Slc25a25 Slc16a2 Slc10a6 Slc30a5 Slc17a4 Slc4a1 Slc34a1 Slc4a11 Slc23a1 Slc9a1 Slc47a1 Slc5a2
Slc35a1 Slc30a9 Slc5a1 Slc37a4 LOC120101643 Slc6a15 Slc25a24 Slc39a14 Slc18a1 Slc25a13 Mfsd12 Slc39a8 Slc25a18 Slc6a20a Slc25a41 Ankh Slc18b1 Slc28a3 Slc13a1 Mfsd1 Tmem65 Slc8a2 Slc30a10 Slc6a6 Slc25a20
Slc6a20b Chp2 Slc47a2 Slc24a3 Slc5a4b Slc41a3 Slc30a4 Slc13a5 Slc1a5 Mfsd2b Slc16a8 Slc17a1 Slc16a12 Slc25a11 Slc25a4 Slc1a2 Slc9a9 Slc24a2 Slc17a5 Slc6a8 Slc24a4 Ctns Slc10a3 Slc7a9 Slc39a6
Slc35d1 Slc13a4 Slc6a7 Slc39a5 Slc30a1 Slc30a8 Slc5a7 Slc6a11 Slc25a3 Cdh17 Slc20a1 Slc6a2 Slc26a8 Slc6a14 Slc7a6 Slc25a14 Slc22a1 Slc12a8 Slc25a30 Slc17a7 Slc9c2 Slc9a8 Slc12a4 Slc37a1 Slc9b2
Slc6a18 Slc28a2 Slc16a1 Slc5a8 Slc5a11 Slc10a1 Slc12a6 Slc9c1 Slc12a7 Slc26a6 Slc35b1 Slc4a4 Slc35e1 Slc17a6 Slc25a42 Slc30a3 Slc26a9 Slc30a2 Slc8a1 Slc41a1 Slc26a2 Ghitm Slc25a5 Slc25a15 Slc39a4
Slc25a1

Identifier: GO:0015291
Synonyms: coupled carrier; electrochemical potential-driven transporter activity; porter activity; porters; secondary carrier-type facilitators
Parent terms: is a active transmembrane transporter activity
Child terms with annotated genes: phosphate transmembrane transporter activity (24); tricarboxylate secondary active transmembrane transporter activity (2); proton-dependent oligopeptide secondary active transmembrane transporter activity (3); secondary active sulfate transmembrane transporter activity (11); uniporter activity (9); symporter activity (124); antiporter activity (115); thyroid hormone transmembrane transporter activity (9); secondary active monocarboxylate transmembrane transporter activity (18)
